Set: TG(15:0/20:2n6/18:3(6Z,9Z,12Z))
Species: Homo sapiens
Database: Harmonizome dataset HMDB Metabolites of Enzymes
Link: http://www.hmdb.ca/metabolites/HMDB43468
Set type: metabolite
Association: protein-metabolite associations by manual literature curation
Measurement: association by literature curation

Genes (34):
LIPA LIPE APOA4 PNLIPRP2 CES1 APOC3 CPT1A APOA1 PNLIPRP1 PNLIP PNPLA3 CPT2 APOE PLB1 MOGAT3 CETP LIPC DGAT2 MOGAT1 SLC27A1 CEL P4HB MTTP APOA5 MOGAT2
LPL CD36 CPT1B APOB DGAT1 LIPG LIPF PNPLA4 MGLL
